PMC7875385-pgen.1008540.s021.xlsx-AR ChEA-Genes Differentially Expressed With MED19 Overexpression Under Androgen Deprivation That Are AR Targets From ChEA Analysis AR
Homo sapiens, Enrichr library Rummagene transcription factors

Study: PMC7875385
Set type: gene sets mined from supplementary tables of open-access papers
Resource: https://rummagene.com/

Genes (52):
ABCA1, ACSL4, AGBL3, AMACR, ASPH, ATP1B1, BCHE, DPP4, DSC3, ENOX1, EPHA5, EPHA7, FAR2, FAT1, FBXO15, FERMT2, FN1, GALNT3, GNAI1, GRIK2, ID4, IQGAP2, JAG1, KCNN2, KCNU1,
LPAR3, MANEA, MAOA, MAPK4, MAST4, MEGF10, MYO1B, NRG3, NTNG1, PRKAA2, PTPN21, PXDN, RALYL, RANBP3L, RELN, RPS6KA3, SLC10A7, SLC16A7, SORL1, SPRED1, SQOR, SYT4, TAFA2, THBS1, TMEM45A,
ZNF385B, ZPLD1
